# abnormal pancreas morphology

Organism: Mus musculus (genes given as human orthologs)
Source: Harmonizome dataset MPO Gene-Phenotype Associations
Set type: phenotype
Association: gene-phenotype associations from phenotyping studies of knockout mice
Measurement: association by various assays depending on phenotype

Genes (212):
AQP12A, RPH3AL, SYTL4, HPRT1, SOX9, OSMR, PLVAP, IFT88, GLIS3, PKD1, BRAF, ALX3, RDH10, PARG, SCRIB, EHD4, AKT2, SERTAD1, LEP, ERO1B, SHH, GCGR, BID, COL1A1, BICC1,
NKX2-2, BHLHA15, THRA, CACNA1E, BGLAP, MIR184, CCKBR, PBX1, IRS2, EPGN, TLR2, PKD2, COL5A3, PAX6, SIDT2, ADIPOR2, CTF1, SSTR5, PRF1, SOX11, A2M, ARX, CDK4, MAFA, FGA,
SERPINF1, PIK3CB, MNX1, FSTL3, PTPN1, SLC2A4, ABCC8, SLC40A1, CFTR, PROX1, MGMT, PGR, ARL3, GHR, GDF1, PGM3, SLC8A1, FGF10, LEPR, BRD2, GRB10, IL6, GCK, CACNA1D, NCOA5,
ATF3, ICOS, BMAL1, RPSA, RBM4, PITPNA, INSM1, SOCS2, KMT2B, MPG, THBS1, MMUT, ATF4, HADH, INSR, AQP7, IHH, SPINK1, SEC23B, FBXL20, PRLR, HLX, ANXA7, RHBDF1, SIK3,
TNK1, PRKCD, HNF1A, SCGB1A1, PPT2, ESR2, MYD88, FGFR2, EIF2AK3, ILDR2, SOCS7, ATXN2, DNAAF4, PDPK1, GDF11, ERBB3, SLC39A5, PITX2, CYB5R4, GPR39, PAX2, MAN2B1, CSF2, E2F1, CLOCK,
PKHD1, UNC13A, TUB, HIPK3, RAPGEF3, CCDC80, CYS1, ALMS1, ASIP, BAD, SERPINI2, MIR375, PTGS2, SIRT1, AGPAT2, PRKCI, SCG5, DACH1, RIPPLY3, VAMP8, PDX1, PTF1A, CADM1, B2M, RIMS2,
INSL5, RFX6, STAT4, PCSK2, PAX4, SEC61A1, RBM4B, HMGA1, SPOP, FAH, TOP3B, CREBBP, TLR3, TK1, NEUROG3, IL3, ONECUT1, LIPE, MEN1, CD38, RPS6KB1, SH2B1, HHIP, SLC2A2, WFS1,
SYTL1, TLE3, NKX3-2, SEL1L, FFAR4, VIPR1, PPARG, NKX6-1, KL, RASGRF1, G6PC3, SPEN, SC5D, SGMS1, PIK3CA, OPRM1, PTTG1, SOX17, IRS1, ISL1, INVS, NEUROD1, EGFR, DNAJC3, MAFB,
AGTR2, GCG, HES1, INS, STARD13, CES1, DLL1, GNPTAB, CPE, RPS6, YIPF6, AKAP5

Link: http://www.informatics.jax.org/searches/Phat.cgi?id=MP:0001944
